microRNA set: Prkcz
Species: Mus musculus
Database: miEAA, miRTarBase mature

microRNAs (3):
- mmu-miR-204-5p
- mmu-miR-211-5p
- mmu-miR-7b-5p
